Organism: Mus musculus
Source: miEAA, miRWalk GO mature

microRNAs (5):
- mmu-miR-133a-3p
- mmu-miR-301b-3p
- mmu-miR-30e-5p
- mmu-miR-340-5p
- mmu-miR-541-5p

microRNA set: GO0045333 cellular respiration
